microRNA set: Grid1
Species: Mus musculus
Database: miEAA, miRTarBase mature

microRNAs (4):
mmu-miR-466d-5p mmu-miR-466i-5p mmu-miR-466l-5p mmu-miR-466k
